# fzd8

Organism: Homo sapiens
Source: Harmonizome dataset GeneRIF Biological Term Annotations
Set type: biological term
Association: gene-biological term associations from literature-supported statements describing functions of genes
Measurement: association by literature curation

frizzled class receptor 8. This intronless gene is a member of the frizzled gene family. Members of this family encode seven-transmembrane domain proteins that are receptors for the Wingless type MMTV integration site family of signaling proteins. Most frizzled receptors are coupled to the beta-catenin canonical signaling pathway. This gene is highly expressed in two human cancer cell lines, indicating that it may play a role in several types of cancer. The crystal structure of the extracellular cysteine-rich domain of a similar mouse protein has been determined. [provided by RefSeq, Jul 2008] (NCBI Entrez Gene Database, 8325)

Genes (3):
- CTNNB1 (catenin beta 1)
- FZD8 (frizzled class receptor 8)
- MET (MET proto-oncogene, receptor tyrosine kinase)
